Organism: Homo sapiens
Source: ChEA3 tissue library, innate immunity
Content: genes co-expressed with the factor in samples of this tissue

Co-expressed genes (300):
CDX1, AQP7P5, CIB3, SFTPD, KLHL32, IL22RA2, APOA2, LY6D, RPL23AP35, S100A2, ACY3, FSCN3, AC005363.9, GLP1R, KLRB1, RP11-452N17.1, GABRE, HLA-DPB2, SYNPO2L, CR848007.5, BOLA3P1, FAM180B, AC007906.1, RPL10, CCN5,
PRDM16, SFN, RP11-691N7.6, DLEC1, DCAKD, RP11-574E24.3, NR2E1, THAP12P9, CATIP, PPEF1, LGALS2, C1orf56, RP11-87C12.2, LSM6, RP11-6J24.3, RPLP1, RPS14, RPS19, RPS12P18, SUSD3, RP11-3K24.1, RP11-368M16.6, AL928654.7, RPL36A-HNRNPH2, OR2AM1P,
RP11-22C11.1, RP11-325P15.2, SIM1, XCL1, SMDT1, SYT2, OPHN1, HMGB1P29, DDTL, RP1-196A12.1, PTRHD1, RPL17-C18orf32, XDH, RP11-12A20.7, METTL15, EXOC3L4, B3GAT2, RPS6KA6, MCMDC2, KCNJ3, LSM5, PRRG3, FAM110D, RPS15A, NOL4L,
COMMD6, SMIM26, CKLF, CAPN13, XCL2, CHURC1-FNTB, MXD3, RP11-356O24.1, MZT2A, MRPS33, DGKA, SPTA1, RPS23, RPS15AP10, RPL13, LTB, GATC, RP11-478C6.1, LPO, LSM8, NDUFA7, SELENOH, RP11-153I24.5, TMSB4X, RP11-5P18.1,
RPL32, HLA-DPB1, RSBN1L, TNNI1, IFT25, PCLAF, PRICKLE4, RPL12P6, DNAJC15, NR1I3, DUXA, CALML3, PIGP, UQCRHL, SNRPE, COX17, RBX1, ENY2, GTF2H5, KRT10, RP11-331G2.6, RP11-1109M24.13, MAS1, MRPS21, LRRC75A,
PFDN4, SNX22, DNAJC19, RP11-1109M24.14, COX7A2L, RP11-424I3.1, RPL35A, SYTL2, ZKSCAN3, SSX5, TOMM7, C1orf35, SYNC, HMGB3P20, LEKR1, RPL21P75, PLEKHA3, RP11-307I2.1, RORC, PPP1R1C, FLT1, HYPK, FABP6, RP11-436H11.1, PAQR7,
CTC-260F20.3, RPS27A, RPS26, FMC1, RPL22L1, PRR4, TPRKB, RP11-790J24.2, RPS23P3, AC073264.6, ETFRF1, TBCA, SPATA2P1, RP11-96C23.12, SNHG32, TMA7, SCLT1, C10orf71, RP13-580B18.1, CTD-2186M15.1, RP5-860F19.8, RP11-397G17.1, RP11-261B23.2, OR5T1, CTC-394G3.1,
KLF2P1, BOLA3P2, CTB-55P19.1, SETP16, RP11-175I17.6, RPL41, DUX4L18, AP000445.1, FAM25EP, EEF1DP3, MTND2P6, RP11-118B18.3, NBDY, HINT1, TMEM202, RP13-395E19.4, RWDD1, SETP22, ZAR1L, RANBP1, SUDS3P1, RP11-49C9.2, NKAP, S100A3, FTH1P24,
CDC50B, DRC5, LRAT, LSM3, SI, ANKK1, RP3-425C14.6, NOX1, MRPS10P1, ORC6, ZCRB1, TTLL13, RPL26L1, CKLF-CMTM1, SNAP29, RP4-675G8.3, RPS7P15, GOLGA6L1, C18orf32, DDX46, STRC, TPTE2P1, ZNF302, CMC1, SPCS1,
NDUFB4, MPLKIP, CENPW, LYRM4, MITD1, KCNK10, CAMLG, SPATA31C1, PRR9, KCNT1, CC2D2B, RAB6D, FGF23, RP11-5A11.1, RAP1AP, RPL15, LRTOMT, SF3B6, NDUFB5, SPRR2E, RP11-1378G18.1, PRR13P5, KCNJ15, RP11-157K17.5, RP11-231C14.6,
SNRNP25, SVIP, CYLC2, RPL12P17, COA5, SNRPF, LCMT2, APOBEC2, EBPL, RP11-727A23.1, RSL24D1, RPL17P50, SMCO4, CNNM2, AC005300.5, KRT223P, KGD4, KIN, CYP4A11, PTPN3, ATP5MJ, NDUFA2, CCDC74BP1, WFDC2, TIAM2,
CISD1, GNGT2, GBA3, SERF1A, MTND4P14, BTNL9, AC243756.1, TMEM258, CHCHD5, MRPL53, CYP11A1, TIMM10, MRPL57, PROM2, DMAC1, AC007919.18, SPINK13, RPL12, GMFB, PTS, RPS13, ANAPC16, RPL7P7, RP11-820K3.3, SMIM19

Transcription factor: OSR1 (odd-skipped related transcription factor 1)
